Organism: Drosophila melanogaster
Source: TFLink, small- and large-scale evidence (part 2 of 2)

Targets, continued:
CG12929-RA fas CG31100 Nmdmc Dyb-RC tws Hem slou CG13366-RB Nup98-96 CG15514 SRPK-RC CG7133 CG5541 RecQ4-RA CG14253 mfr CG3253 Ide sp3 TMEM216 Hacl Psa-RA CG32647 CG15525
pes CG3407 CG13751 upd1 atl CG34001-RA Taf10b CG15675 CG4199 ft foi CG31772-RA Sfmbt mRpS21 Mppe Su(var)3-3 CG5068 RN-tre Rtnl1 CG2790 CG12237 vap CG13532 Hr39 rib
CG31886 CG3165 caps Pits Hsp70Aa tyf Sema2b Ank2 Eh Syt14 AMPKalpha prage dpr1 Shc cnc CG6537 Idh3g CG42676 Gadd45 CG46301 CG13894 CG17754 egr be RpS3
Piezo mnd-RE Br140 sov wdb Rab11 NLaz ABCB7-RA l(1)G0320 nuf Gs1l btn CG14755-RA Prestin-RA Top1 CG13204 Diap1 BcDNA.GH05095 ro blw tnc-RA Ars2 DCP1 CG3919 Arf4
CG7341 CG6878 RpS10a mRpL55 CG34357 odd Pdi Tsr1 Nrx-IV jar bip2-RA dor Sps1 EloA CG34231 CG6357 Doc1 CG6195 LysX CG42340 yrt CG2059 Fer1 CG33199 Treh
CG10561 CG15117-RC CG3770 fz Paip2 Akt cenB1A-RB sv CG13895 Sarm ftz-f1 RpL23A dpr11 CG15649 Wdr82 tup CG2258 bru2 Cypl exu Tpr2 CG32369 CG13654 Set elfless
Mau2 CG17734 Tim17b1 Eip63E CG7330 CG12065 CG32264-RF Dysb CG5805 Pura Def Top2 alpha-Catr slmb CG10151 pst-RE Keap1 mRpL13 mIF2 CG5056 CG8064 Cyp1 Slik rho-7 CG34244
CG34106 stj NijC Bacc beat-VII HDAC4-RB ZnT41F Daxx CG11456 grau mdy CG4424 CG12730 DIP-eta Hsp110 Syn2 fray CG42240 BcDNA.GH04637 fas-RA CG32276 Nsun5 Fatp3 CtsK1 p24-1
ham srl CG5087 CG42402 Vha16-1 Atg2 ITP ics Ziz esg Cadps Fas2 SK CG33017 Arl4 pst CG9577 Ubc4 mt:CoII CG6330 Prp16 Sgsh sna CG33303-RA CG3356
step zf30C tyn CG30380 NKCC Rrp5 CG12362 CG10559 CG31522 CG1927 sns-RA brv3 whd CG14657 rols CG7781 PIG-L CG11180-RA PDZ-GEF cN-IIIB CG16989 CG11200 Spn42De CG8929 bin3
RpL18 mRpL30 Glyp rno Gs1 tey Arl2 CG44094 Syx18 Tnks Uros1 hh Herc4 wnd CG13088-RA Su(H) rgr Gfat1 Pabp2 mts Nedd8 Nf1 CG8861 mdcds_23070 Rpn6
B4 slow 18w Atg13 RpS20 CG5002 CG10903 Gyc76C Pdss2 TfIIEalpha Pcyt1 CG30389 CG31619-RB mask sens-2 CG13920 CG5916 Cdk12 SelR Sox21a Dhc64C Nuak CG16717 bic CG8034
Vps45 CG13917 E(spl)mdelta-HLH CG34398-RA Rcc1 CG8026 Prps Fer1HCH-RB ewg CG44325 Nhe3 CG32694-RB CG10283 Flo1 Fsn Srp19 CG7381 eIF6 HGTX fz3 Hsc70-3 yuri stumps CG9399 Amph
arm Not1 phyl l(2)05714-RB RnrS Dyb CkIIalpha AdamTS-A boi-RD pdgy Brd CG7871 stau Fum1 mRpS31 Gprk2 mt:ND5 Ssu72 Dll kairos Cngl CG6700 CG14414 Np CG42402-RC
tamo Ae2 Vps29 CG43845 spir CG8728 CSN7 sax-RA CG11768 kdn eIF4EHP lqfR cyp33 CG33995 nudC AdipoR zip Dfd CG17328 sti BcDNA.GH05582 CG15390 Nlg4 Oscillin Doc2
spin TepIV-RA CG9948 fred CG42388-RF kuk-RB dao Prx6c CG11927 unc-5 kraken CG8191 LeuRS-m MED26 PolQ CG10914 polybromo-RA RpS21 CG10859 nmd GCS2beta Gapdh2 Tsp42Ee waw yin
U3-55K CdGAPr nrm-RA CG15404 beat-Ia CG1074 ImpL2 rut CG13605 CG9175 larp CG1910 LpR1 CG14982 robo2 CG14971 CaMKI tko nudE sano hay tinc CG43113 Rack1 Cpr66D
CG5116 Polr2E CG32016-RC HmgD CG34133 Tim22 Sans IntS4 CG3702 beta4GalNAcTB CG3860 vig Clc CG3609 Axs Syx6 Nup93-1 H15 rdx Cnx14D CG43066 SC35-RB gl PAN3 Srp14-RB
svr Rpe VhaM9.7-b vig2 Ccdc114 CG6163 l(1)G0196 CG17928 CG5973 edl alph-RE Droj2 pnut Vha55 CG43190 bero Pde8 Dis3 CG13014 CG6340 CG10877 PyK pre-mod(mdg4)-L chk Miro
NANS CG44286 HtrA2 red Idh3b numb Dp1 PAN2 stj-RB yki CG13287 Prosbeta1 CG3594 CG11597-RA Papst2 CG9782 RabX6 Hs6st PIG-Wb Drep3 cranky dia CG34022-RA RpL38 opm
smal sr TrxT thw Socs16D smo CG13631 Rab21-RC Bro RpL36A dre4 Nna1 Cf2 dlt CG3164 ND-B8 mei-P26 mfas-RO CG11537 Asator CG32066 CG5359 aus Tsp96F htk
Sc2 Yif1 Spt20 gig CG15628 Rsod CG3505 CG33474-RA trn CG1677 Hex-A CG9114 CG5731 CG11872-RA CG11617 drm Cyp6v1 COX5A CG11699 Atg17 NKAIN CG9265 Tsp74F CG14053 CG34386
Pp2B-14D E2f1 Trf4-1 cpx cni CG15012 twin CG11638 RpL40 fab1 CG34193 Etfb modSP TER94 CG34367 PCNA2 Rpt5 CG42507 tj-RB CG32767-RB CG4281 sona CG10809 Rab5 swm
eIF5B crim CG6333 Hsp23 jdp Rrp4-RA nerfin-2 CG31928 pnr melt unc-13-RB unc-13-4A Polr2H CG13287-RA CG42361-RA CG31176 fzy CG9626 tud sol grnd CG15861 Ir48b CG11317 TfIIA-L
CG14400 CG30196-RA CG13907 side-III CG8516 CG32626-RD CG42724 Sec24CD robo-RB aqz CG14200-RA DIP-epsilon eEF1gamma smg CG30114 CG8089 CG42497 CG32720 CG15599 Tgi dar1 Nagk CG2224 vret Usp1
x16 bel Shab beta-Spec galectin CG12617-RA AMPdeam her rump CG10948 Prat dpr6 Trissin M6 CG7213 Gnf1 CG3349 tal-AA CrebA Chd64 PheRS-m cnir CG13088 5-HT7 CG7156
CG32645 Strip CG16787 Pdk1 CG44774 CG43326 inc mthl14 elav Ctps CG7556 Vps16A CG14321 Asap wwk Rtnl1-RD CG9300 Phk-3 GstO1 blow-RB CG9344 Oseg2 CG5885 rgr-RA CG15465
CG15754-RA Dhc16F Cdc37 ich Nf-YB imd ave msl-2 Npl4 CG4291 Six4-RB RpL15 Hk CG34347 blow CG43295 CG15905 spas cg-RF Cp110-RC vir-1 MED10 CG32091 Osi8 Sh3beta
msl-1 CG2747 Caf1-55 CG32717-RA Or88a CG12828-RA koko-RF Pomp Coop sba Efa6 CG11963-RB ash2 pbl Cap-G CG13377 Ir85a CG33977-RA U2A CDK2AP1 CG31028-RC Rgl CG10005 disco atilla
Plp Elp6 Pka-C3 lic CG16799 trbl CG42238 CG3097 CG3808 CG7906 CG1943 Xrp1 Nup358 CG8010 DnaJ-1 Pino ALiX CG13046 eIF3d1 Atg14 CG9992 CG30472-RA CG32017 CG1671 CG5707
janB BcDNA.GH02439 128up CG42813-RA omd Su(var)2-10-RG Smyd4-4 kmr CG9628 caup Rab21 comm2 ATP6AP2 CG17211-RA chif CG10375 CG9760 Mondo gzl IPIP btd CG43192 CG10077 Rab2 CG42671
CG9281 mRpL12 Dmtn ATPsynD ppl vn Mvl nahoda shtd otk2 Mdh1 E(spl)m3-HLH CG9784 Rox8 CG44838 Pde11 CG6282 CG14395 Slh CG5569 kz Alhambra CG7582 Arts e(y)3
ArgRS-m Orc4 CG9727 Dscam2 Tak1 Tim8 RpS7 CG9514 CalpA Hr96 faf Thd1-RA amx CG7991 Spred PolrMT Ih-RF Mrp5 ena CG11247 SLIRP2 sina CG13229 CG12708 CG9469
hth CG13599 CG3040 puc E(Pc) Mccc1 Rab8 CG32243 Hasp mfrn rictor ND-51 ATP8A CG9689 pzg CG17124 Gpdh1 HUWE1 CG41099 Achl CG7518 alc CG14408-RC CG42496 Tep2
Gale Rfx CG14567 Septin4 peb bchs kek5 orion La HDAC6-RB Pka-C1 Pp1-87B CG15073 CG10962 rhea-RA CG15247-RA aralar1 Fuca f Jheh2 CG9547 dob eyg RhoU frtz
tai CG16804 CCT4 eIF4B Gp93 CG10747 CG3777 Osi3 ABCB7 mtg Sirup CG32225-RA a firl alien CG4452 GramD1B CG16972 Oda mRpL3 CG2006 Ufl1 cact puml Rs1
kis-RC aay CG9932 CG42450 CG10874 CG33138-RA cg Cyp6a16 Mical CG8925 CG2993 Sk2 CG2906 MAGE Psf1 CG4914 Sema1a Syn1 glob1 mamo Stlk spag CG2247 CG17721 Bruce
Vps39 CG17838-RE CkIIalpha-i1 Mp Dek-RC dlg1 CG7707 Tom20 Fer3 Sucb-RA Ets98B SPoCk danr CG7900 DEF8 spri CG42321-RH Adck1 asf1 CG45263 Sec23 Nepl8 CG34353 mamo-RC dysf
Inos Akap200 Ptp4E-RC CG32313 HisCl1 orb-RD CG6867 mthl10 NiPp1 CG14985 Iyd Mctp CG33275-RC Sap130 Zfrp8 eIF3j Rme-8 Best1 Gycalpha99B ABCB7-RB CG14545 a6 CG18265 CG11905 CycD
olf186-M fbp CG34135-RB Inx3 CG4318 Rbp9 CG42709 jet CG8001 CG11790 eIF4E6 eIF3a CG34228 CHKov1 Src42A alpha-catenin-related-RA GstO3 CG15107 ATPsynO tef JIL-1 z CG15822 CG32170 eve
CG6984 Pu slp1 unc-13 Scr mRpS11 CG13305 KdelR htl mio put-RA Khc-73 Sirt4 beat-IIIc CG16903 Pa1 TwdlT AttA aph-1 CheB93b CG14762-RA Ance-5 Naglu Mtp gce
Map60 CG11608 CG8180 CG13937 CG17090-RA CG42535-RA GLaz PP2A-B'-RK CG13625 eIF1A CG13676 Irk1 CG1492 PolA2 RhoGAP68F CrebB CG13875 rdo-RA BcDNA sesB CG8032 Rbsn-5 Vps8 Vps28 CG8036
Pxt CG11537-RA CG9304 Drl-2 GstE12 LManI CG14223 CG5339 CG18135-RD CAP ND-75 nyo Rpn9 E23 CG2126 CG6409 CG42747 CG4080 RpL19 pre-mod(mdg4)-K CG5214 dpr9 ctrip Stim mia-RA
Dop1R1 dpp Kdm5 Scsalpha2 CG5793 ara kat-60L1 CG18656 Cyp4d20 CG1907 Ets65A toe hng2 CG10211 Pfrx-RA CG11136-RA CG3776 Gclc CG43707 RPA1 Polr2F Sce Reph Myo61F Pbp49
CG42750 Samuel Kif3C Sf3b6 CG32263-RA Usp47 CG14710 CG13272 BOD1 CG12010 Lkb1 sdt Hexim Pif1B tzn CG7720 gkt RpS28a CG14712 CG32225 MME1 CG13185 RhoGAP18B CG8870 gsb
T48 ps CG9641 east-RB key Rcd4 Cndp2 Nrg BuGZ wech Cds Reg-5 Poxm coro CG34135 w mEFTs ago Spps Prx6005-RA His4:CG31611 capricious-like TfAP-2 l(2)k09022 RpL11
RpS18 CG6329 spz3 hang RpL32 pre-mod(mdg4)-T CG14024 Psa-RC CG33635 CG32763-RA CG14438-RB Lint-1 CG32982 eIF3g1 dimm AsnS Msr-110 CG42514 sas udd Vang CG34007 CG31688 Hmx GXIVsPLA2
Hers LRP1 RhoGAP15B-RB Rbp Gbeta13F CG31717 CG44245 Sesn Pdk Gr77a CG1998 LanB1 Syn lawc papi Spag1 sax Pfrx mun-RB cmet CG7130 Spase22-23 sha tfc CG32206
CG31149-RA Ugt317A1 Doc3 abd-A CG17689-RA RpL27 Claspin CG5986 CG12054 CG7183 Rnf11 CG1888 OXA1L CG30338 CG12071 mrt CG10283-RB Mtpalpha prominin-like trio CG43759 Cow Taf12 CG2701 CG43333
sff Fancm ChAT CG32264-RB l(3)82Fd-RQ Rgk1 btn-RA mnb l(1)G0469 beta4GalNAcTA CG13603 toc-RF Nop56 MED23 CG14669 CG5191 Snx21 CG33120 bocks ttk bun Ppn CG12128-RA fs(1)Yb sprt
Prosalpha5 Ppox l(2)03659 U2af50 PGAP5 Roc2 CG2924 l(1)10Bb Cyp6a14 5-HT1A CG43203 Sec61gamma sbb l(3)80Fj HSPC300 Hcf CG11403 CG33474 CG10738-RA mia insv Cad96Cb BBS1-RA nuf-RB kal-1-RA
CG12581-RA Bicra dmpd CG32483 CG9010 Lpt CG32022 CG14439-RA CG6316 Hel89B CBP SkpB Tdg Mcr CG7546 betaTub56D ath RpL24 CG5275 CG14830 frm Tmep CG3955 otk CG14696-RA
CG31122 Manf Hacd2 Ets97D Cdk9 stv CG14480 CG17230 babo RhoGEF2-RD Vajk2 CG13893 TTLL4B Pat1 CG15133 Gtp-bp EMRE OstDelta fs(2)ltoPP43-RB Aplip1 Fancd2 l(2)dtl CG14609 Debcl dgt1
Oatp74D mav orb-RA wdp fuss CG11071-RA tty sdt-RB Lpin ERR CG11076 Rim E(bx) Alg1 Spn28Dc CG46339 pad CG4496 CG8613 hig homer CG6470 srp Tip60 CG17786
fs(1)N ArfGAP3 Smug tal-1A VAChT Nnk eIF2Bbeta shn Sgs1 nonA Ntf-2r Fhos ref(2)P CG5131 CG10057 p130CAS CG32161 nAChRalpha1 Lrr47 Ercc1 Ythdc1 Zasp52 CG14968 kuz Inx2
RPA3 ac skpB-RA eIF3l CG34015 CG33521 CG10737 Rpt2 Slu7 CG11523 pgant11 Rift puf 4E-T UQCR-C1 Ggamma1 Syp CG15247 BcDNA.GH06717 wmd Tfb1 Cdc6 Spt3 CG31612 ND-B22
CG12977-RA CG31098 Lap1 Exn dikar TBC1D23 Mhcl Ccz1 CG13339 cpb CG2162 Alr NFAT Ca-beta EMC4 qsm Dph4 CG8420 CG14591 Snx1 nwk-RA CG5346 CG1965 Sar1 His3.3B
MED4 Uba3 Hipk CG10660 CG42535 Crtc Ncoa6 ABCD PQBP-1-RA CG1703 CG5757 CG33542-RA Mpcp2 Aduk CG8249 Ntan1 CG15356 SP555 ths-RA Prp3 ttm3 Myo10A CG2082 cdi Pten
DIP-theta CG8003 CG6006 Smg6 Rh7 Cdc14 Sox102F CG3420 Mpc1 CG15011 Mi-2 Dd beat-VII-RD ImpE1 Rim2 magu CG42788 CG13954-RB Pex1 Dhpr CG7120 Phae1 Ddr RpL36 brat
GNBP3 fl(2)d CG13978 Tfb4 CG30466-RA mthl1 tna CG4854 obst-A INPP5E chrb alpha-Man-IIb Snap24 Snoo-RD Df31 Irc Arf1 ERp44 cno mbl Mid1 CG11352-RD Creld Ugt35A1 REG
Rpn10 Dis3-RA CG12974 zetaCOP-RA CG7368 RpL39 slv Tollo Ufc1 speck CG10186-RA REPTOR scyl CG42354 Pvf2 CG8814 tok AlkB RpL28 MrgBP CG30492-RE CG12531 CG11779-RB Rme-8-RA CG16799-RA
CG14130 vex ogre Osi6 Setx rtv CG7943 ATPCL fred-RA Sec16 CG2865 Ldh homer-RB CG14450-RA RASSF8 Spn28Db CG44532 psq RhoGEF2 Spn27A SdhBL hdly Trxr1 scra Zwilch
sli Srpk79D l(2)k09913 Nct l(3)87Df CG15744-RA Atf3 CG10543-RC Crk Brca2 CG13032 CG7394 Gfrl Kap-alpha3 Klp31E CG34396 Klp98A Rchy1 ptc Ugt302C1 CG42502 SmB Pal1 Pcif1 galectin-RA
Golgin245 Cul5 pot CG10517 CG9416 Tob solo Agpat1 fln CG34136-RA CG2909 RpL37-1 pAbp CG17319-RA U2af38 Mthfs ctp Alh-RI garz CG6656 CG8405 CG8132 CG7920 tna-RB dbo
PXo tra msl-3 CG34339-RB beat-Ic CG5555 Lk6 Karybeta3 Spt5 ImpE2 CG11964 GLS CG3397 mRpL47 CG13228 pen-2 sqz rost Dak1-RA CG32107-RA Cad87A CG33017-RB al in mid
stan slp2 gfA-RA AP-1gamma CG14185-RA Sry-beta Pus1 roh CG14020 p38b Apt1 scrt CG1628 cindr E(spl)mbeta-HLH caz Mks1 vnd ReepB ana2 CG11700 CG43739 Sap30 Alp1 Fkbp14
CG9084 Su(dx) Smyd4-3 Nup205 ATPsyndelta tal-3A Zip89B rho CG9896 Cap-H2 Naxe CG14960 Nep3 CG11275 CG30289 Sf3a1 mus301 CG11333 dnt CG10631 Myd88 dcma Frq1 Sclp CG10738
Mbs mor CG16779-RA bap Galphai CG9427 CG18507 pre-mod(mdg4)-AA N Doa Rel grass Drak AlstR-RB tau KrT95D grim trio-RE CG11271 CG13921-RC Gip ball Ir48c CG46491 GatA
Ssl1 CG46304 Ubi-p5E MEP-1 hbn CG7386 BEAF-32 jvl tmod GYC CG3829 CG4619 Ykt6 CG15599-RA sordd1 RpS6 CG14995-RC blow-RA CG32576 CG3961 Rac2 CG10947 CG31126 Men ths
eEF2 CG11768-RA ScsbetaG Cnot4 Spt CG8229 CG6766 CG3036 Hecw CG1532 lig Sym mahe Lrch Bap170 CG40045-RA Vsx2 CG10602 Ras64B MCPH1 Aprt Shmt fru CG13165-RA Cdc27
CG42495 Muted La2 HLH4C mth Fer2LCH Ptpmeg CG13168 CG7896 kn dmrt93B Myo31DF meng Patr-1 COX8 Asciz RhoGAPp190 CG42613 CG9030 dpr18 CG5953 CG18547 geminin CG15211 CG17110
CG12768 nclb pyr Chrac-16 CG14969 nrv1 DUBAI Zfrp8-RA CG30279 CtIP CG42458-RA bor CG6154 comm bug mRpS30 CG14950-RB Sas10 blot-RB 3 CG15236 mirr gem DnaJ-H CG14244
CG5861 Map205 eya CG1105 Dcp-1 Naus Set8 CG42389-RG CG13698 CG32043-RC snf klar jbug CG31808-RC Tailor Fmr1 CG6726 kel CG15117 CG12818 CG32700 Dif par-6 dro6-RA GC1
Prx2 CG31038-RC CG31763-RA mnd CG13775 wde slmo CG31673 trol BORCS5 CG2852 Pi4KIIIalpha CG3815 scu Cpes jim geko fand CG18278 dmt Drat CG31626 dup CG7148 Aats-gly-RB
Prp40 CG5112 Sws1 Tbca CG31637 CG10237-RC CCDC53 IM18 fok CG13293 S6kII SKIP fry CycG sha-RA Dyrk3 CG5727 RpS2 CG10512 Rhau Cdc50 Ugt302E1 Su(z)2 aKap4 CG8478
Oatp30B c(3)G MFS16 esc cwo CG5493 rl Phf7 CG11597 PlexA RpL7 CG4853 PIG-K Bin1 crc Ugt36D1 CG42361 Taf4 miple2 snRNP-U1-70K ps-RK aru-RA CG32793-RA Syx17 Incenp
Lim1 mRpL2 slo MTF-1 CG34150 porin CG15930 Sec61beta CG9436 CG42700 CG15250-RA brm sif CG9837 ph-p Hrb87F obe ppk23 CG30492 CG13800-RA CG15431 flfl Pez-RA CG5114 CG16798
Vml dbeta3GnT cana ZnT86D mus312 CG16718-RB P58IPK CG31381-RA CG8679 sra Ptp61F CG17625 CalpB Marc Oseg4 tacc CG14762 fd96Cb CG15432 RhoGAP71E D2hgdh Snp CG12531-RA Corp SelG
CG17816 rau Lnpk Ptpa-RA CG13024 Miga Dscam3 pre-mod(mdg4)-O Cdc16 Diap2 CG9331 ND-B14.5A CG6126 CG12159-RA Usp14 l(2)k10201 CG8520 CG7970 boca CG8066 Sry-delta shf Antp CG10657 CG4991
Socs36E jumu Hsp27 Hexo2 Gmer CG1737 CG15097 Tsp Task6 Targ2 CG15771 bdwf ph-d Octalpha2R RhoGAP18B-RD Dph1 mms4 Cyt-c1 Past1-RB Cpr12A CG8155 CG12848 MSBP CG12765-RA GstE5
ire-1-RC kkv CG12290 CG11638-RA Mov10 AnxB10 aft CG42268 wbl CG33679-RA Art4 CG14635-RA CG14669-RA spz CG32115 alpha4GT1 CG15386 Prp4k CG12128 Mur11Da gudu Tsp42Ea Idgf4 Acbp2 Rpn2
BBS1 m-cup wor CG7102 side-IV CG17574 slim Golgin97 Grp170 MYPT-75D gsb-n fs(1)K10 CG34288 CG32793 CG5273 PolA1 DNApol-epsilon DNApol-epsilon-RA CG10254 CG3726 CG31522-RD cv CG10353-RD Rbp6 14-3-3epsilon CG42663 CG1620
Phs shn-RC Fibp Blimp-1 cu lncRNA:CR32368 crol CG4660 metro CG12093 CG15905-RA Tsp42Ed mrn CG14795 reb CG4042 CG18549 CG6293 sm Ns2 mew CG12081 CG14543 NfI Dcr-2-RA
CG14966 MKP-4 RhoGAP19D CG15803 SRPK-RB RpS19a tx Ip259 rst Ada2b Mcm3 Myt1 CG12676-RA CG4826 DNAlig1 CG34039-RA CG9813 CG12816 CG14796-RA cv-2 Med Taf6 mrj ppk23-RC CG13334
CG15892 CG8043 CG15765 p190 CaMKII CG6023 aos CG13921 Mtl scaf CG14353-RA dgo Kank COX7C Cyp6a22 CG45092 Spn88Ea Trp1-RB RpL10 Imp Syx4 Lam ORF1 Cep97 Ccdc85
Ubi-p63E Smox Mrp4 CG45085 Tsp26A woc CG43102 CCHa2 Pgk CG10359 kkv-RC XNP CG34005-RA eIF3f1 Timp CG14411 CG42322-RF osa Sec31 ND-15 Rabex-5 hdm TM9SF4 CG10347 CG13560
gammaTub37C drk mgl MED14 CG7881 CG31798 CG5877 CG8620 Mct1 CG8004 CG14448 BCL7-like JMJD7 NaPi-III nahoda-RB CG34290 Fim-RD CG2991 rpk-RA upd2 CG10353 Bet3 CG14721 Tmtc3 Ipk1
FASN1 nvy CG4440 CG4615 RhoGAP92B Neb-cGP CG3085 eyg-RA Chc CG3632 eRF1 UQCR-14 CG5708 Tsp42El mRpL4 ab neo RpS5a CG8810 futsch CG7115 Snx27 CG5001 myd CG17249
CG10237 CG10249-RJ Gp150-RC CG5510 Tsp42Ej CG10444 CG17121 Cnx99A CG41452-RA CG11873-RA Egfr MED16 CG33635-RA Dek mars ds CG17127-RA RfC38 sds22 CG33679 CG3719 Hen1 cnk RpL7A CG11279-RA
dock Rpn8 egg daed g CG13001 CG4970 Caf1-180 STUB1 CG8170 Reg-2 Acbp1 Rop lilli Rab26 LpR2 Brr2 CG11590 SMSr CG7071 lace HisRS Hml Dbp73D CG4586
CG13004-RA if twi Cdep Fbxl7 Mgat3 ush CG2889 mRpL33 hts Unc-76 CG30423 Khc CG5758 CG5742 CG15754 knk shd ncd katanin-60-RA Rab8-RA CG32679 mRpL43 Spn88Eb CG8389
Nadsyn BcDNA:LD21794 lgs emb CG12896 CG8950 Sse HDAC6 M7BP tea kirre-RA Madm pip CG4554 GstD1 ec oys Orc6 CG1416 CG7656 Gprk1 CG10284 MtnA Vha44 Glut4EF
brp eag CG12071-RA CG42394 dpr2 p130CAS-RA goe Mst85C blot-RC CG42536 Bdbt CG17839-RC Zip71B eIF1 CG18766 CG32267 anox mey Teh4 eIF3k CG6592 CG7110 CG7275 CG43163 CG31140-RC
tefu Ero1L jeb gpp QC Paics P5cr CG33647 Ets21C dpr12 cdc16-RA dnc Hsp67Ba Calr Las cas yem RhoGEF3 dpr17 Rbm13 MED19 dally Tomosyn CG12929 CG7987
CG31959-RB Glut1 CG32318 P5CDh1 CG1146 tsh spirit Naa20A aurA pwn-RA ClC-c CG12581 Lmx1a Ppcdc Dref GstE8 CG13082 Syt4 CG6005 Rap1 roq Sh CG33325-RA Pde9 Ubc6
Sulf1 Sgt Cyt-b5 Con CG32832 nAChRalpha6 Mvd ckd CG30015 pav CG10184 CG34354 nab Zip102B VhaPPA1-1 MED20 cher ADD1 Hand POLDIP2 kek1 Moe Esyt2 ox RabX1
Oct-TyrR CG46310 Syx7 Ino80 pre-mod(mdg4)-H CG9018 SMC1 KP78b CG15082 Gclm Hmt4-20 beat-IIIa-RA rudhira wake nolo eIF5B-RB PDCD-5 pre-mod(mdg4)-J L Nnp-1 twr wek CG14304-RB hfp Hsp22
Act42A apolpp Nadk1b stl B52 CG3764 kermit CG16896 Ak3 Cdk7 c12.1 NHP2 UQCR-C2 Gr63a DIP2 itpl2 Sply trc Pef RhoGAP100F mbf1 CG15046-RA CG13018 mfas-RG CG12496
Rca1 HDAC1 CG11030 CG3788 Vinc lab LanA CG14671 Stacl CG42258 kek2-RA btsz H2.0 Lnk CG11382 ScsbetaA mfas-RJ St3 tral ifc dsx wdn CG10804 Alp12 Mat1
CG9380 CCT8 CG18065-RA Ptp36E CG32694 Hayan CG33144 Lsm12a blo CG33155 Pop4 cad Pex13 Teh3 Rlb1 pkaap CG11870-RC CG5509 CG9737 Dgp-1 CG32458-RA SNRPG CG11241 CG8500 CG42371
CG18011 Brf Drgx Cpsf100 CG32100 Pdhb CG2794 CG11838-RB Dbp45A Tango5 Drsl6 ttv Rab23 CG30122-RB RpL34b gt JTBR Parg gw Tie pyd nxf2 ap Zip88E CG15609-RE
CheB93b-RA kek4 chico Nnf1a CG32767 KP78a ey Mob2 Vha36-1 Vps13 CG12698 PIG-Q CLIP-190 His3.3A Paf-AHalpha Argk1 CG9356 ATbp Act5C CG12214-RB CG1632 emp FER Cph mino
MP1 Capr TAF1C-like drn Obp47b Tet CG32813-RC MED7 CG18170 CG33232-RA CG32638 CG43850 CG8446 CG32306-RD CycB Agps CG7168 CG10466 CG15536 RpL30 mub CG8788 CG3662 bbx Cp110
CG9095 Sap-r Cpr Toll-9-RA mt:ND4L CG11825 wuho Spn ND-20 Zdhhc8 Kr-h1 CG14036 Use1 eIF4E1 Nf-YC CG32345 Acsl-RA CG16786 Nipsnap Gad1 CG31211 SMC2 betaCOP Prip hid
CG11073-RA CG7778 emc CG17370-RC Taldo Rcd-1 CG10864 Eph-RC sens CG4820 baf Dlip2 bora CG31287 CG13585 CG9240 Vamp7 clu CycT CG6231 CG13045 cic CG31038 CG11034 CG32377-RA
croc sced exp Xrcc2 CG17292 dlp Cpsf160 CG15445 angel CG11883 InR Rab30 CG13743 trn-RA CG8531 plexA-RB CG3257 opa Dus3 l(3)76BDm CG9875 Rrp46 flap Dhit CG3735
Tango14 CG31191 Ald1 dbr RpLP0-like sea Eip78C bsk Npc2a CG31635 CG17754-RA Sirt7 CG31800 psidin Klp67A unc IntS8 PrBP myo CG17129 CG17778 msps gish RpS27 CG12402
otp Rho1 Gef26-RC CG31125 scaf6 hiw CG31436 CG17233 CG3909 CG9795 cav Sf3b3 ItgaPS5 CG12547 Optix EcR CG9216 Rheb CG9798 lobo Mgat1 CG4629 Sac1 TfIIS hmw
Set2 CG14036-RA E(spl)m2-BFM CG12236 px-RC RhoGAP93B CG7058 Dlic fs(1)h Irk3 Ho AstA-R1 Gs2 kuk Uba5 ACSL1 beat-IIIb CG15356-RA hep hbt beta4GalT7 Nf-YA CG14301 Swim tacc-RE
CG31041-RA mi CG11257 CG12811 Swip-1 neb CG42674 Hmgs CG42741 Rpt6 CG12849 dpn Usp10 CG13850 CG46281 babos pcs EndoU PAPLA1 c12.2 CG32107 GstE7 Notum stx nej
pita Ripalpha Remo form3 Duox CG1371 CG6428 Dhx15 CG44088 CG7884 CG1896 Best2 beat-Vb lolal retn CG46308 RpL5 EndoGI CG11436 CG12121 Git pns galla-1 CG8841 RpL29
BNIP3 spoon alphaTub84B CG2887 POSH CG10516 Su(var)2-10 Klp64D ZnT77C CG10019 nAChRalpha2 CheB93a Sam-S rg Calx plx Ser Mst36Fa-RA CG45544 pre-mod(mdg4)-Z CG10089 mkg-p drl CG14767 how
DCTN6-p27 PP2A-B'-RC CG1662 Gdh mia-RB Toll-6 AP-1sigma Ude Glycogenin-RB mtSSB CG43155 Galphaf alpha-Man-Ia CG10863 siz squ neur CG9921 Prestin Trx2 mbc Lsd-2 CG7376 CG14053-RA CG9920
CG2765 Sbf Gfat2 CG34371-RA barc tsl CG44249 side-V Fit1 CG13108 msi Scm Prx6a CG1902 CG6928 DIP-gamma tmod-RA stwl Galt CG33298 Chchd3 CG15120-RA lbl spen CG13016

Transcription factor: Raf (Raf oncogene)
